Organism: Homo sapiens
Source: Harmonizome dataset Reactome Pathways 2024
Set type: pathway
Association: protein-pathway associations from curated pathways
Measurement: association by literature curation

Genes (51):
ATM, ATR, ATRIP, BARD1, BLM, BRCA1, BRCA2, BRIP1, DNA2, EXO1, HUS1, KAT5, MLH1, MRE11, MSH2, MSH3, MSH6, MUTYH, NBN, NEIL1, NEIL3, NTHL1, OGG1, PALB2, PMS2,
RAD1, RAD17, RAD50, RAD51, RAD51AP1, RAD51B, RAD51C, RAD51D, RAD9A, RAD9B, RBBP8, RFC2, RFC3, RFC4, RFC5, RHNO1, RMI1, RMI2, RPA1, RPA2, RPA3, SEM1, TOP3A, TOPBP1, WRN,
XRCC2

Gene list: Diseases of DNA repair
Link: https://reactome.org/PathwayBrowser/#/R-HSA-9675135
